MAP4K4 (mitogen-activated protein kinase kinase kinase kinase 4)
Homo sapiens, KEA3, prePPI library

Content: binding partners predicted by PrePPI

Interacting proteins (401):
CDKN2A, RND3, FGFR2, PTGER3, CDK11A, MARK3, DOK1, MAP3K10, PTK2, EP300, NCK2, PTPN11, LRRK1, MAPK3, EPHB2, PIK3R4, MARK2, ROR1, ARRB2, CASP8, PPP1R12B, CAPN1, ABL1, CDK7, EPHA2,
FYN, CAMK1, SOCS3, STAT3, PRKCD, PRKCZ, ERBB4, BMPR1A, TLK2, RPS6KA2, CUL1, CDK13, BRAF, ACVRL1, RPS6KB1, SFN, ERBB3, MSN, MAST3, SGK1, MAP3K11, KSR1, STK35, MAP3K3, PLK2,
CDK5, MAPK8, HACE1, PKM, TRIB3, STK4, MARK4, MAP2K4, CAMKK2, KIF26B, ACVR1, CORO1C, ULK2, PAK3, MAPK14, NMI, EPHA3, HSPA4, BUB1B, CAMK2A, PTK2B, PRP4K, JUN, ZDHHC17, CCNYL1,
MAP3K14, RBBP4, ACTN1, NEK6, TNKS, SRPK2, RPL27A, YWHAQ, BMX, BMPR1B, ABI1, ATM, PPP1CC, PPP2CB, TNK2, MAPK6, HSP90AA1, PLK1, CHUK, PRKAA1, PDGFRA, CSNK1A1, YWHAZ, STRN, EGFR,
GRK6, IKBKB, CDK12, CFLAR, HEPACAM2, EWSR1, KALRN, STRN3, DAPK3, OXSR1, CALU, DSTYK, LCK, ANKRD50, NLK, DUSP10, HSPA8, CDK19, EIF2AK2, SPTBN1, CHEK1, MAPKAPK2, HCK, CCNA2, PPP1R12A,
PRKG1, CAMK2D, MAP2K2, FES, U2AF2, GRK2, RPS6KC1, TAOK3, MAP2K5, CDK4, YWHAE, CCND3, CNPPD1, CCNY, RPS6KA1, MAP3K2, KDR, CDK17, PBK, STK3, YWHAH, MAP2K1, IRAK1, PPP1CB, NTRK1,
GRB2, SYK, NCK1, AKT3, LTBR, ROCK2, MAPK9, JAK2, PRKCI, INSR, KIT, DDR2, CCNF, CDK16, GRK5, TMEM17, FLNA, CDC42BPA, PDGFRB, CCNB1, YES1, NEK2, CCNT1, SCYL2, HNRNPM,
BRCA1, MAP2K3, RPS6KA3, PAXIP1, TEX264, CDK11B, RYK, DAPK1, MAPK7, FGFR1, HSPA1L, IGF1R, NUAK1, CCND1, PRKCE, RAD23B, CCNE1, GNB1, MOB1B, MAP3K8, SQSTM1, LYN, HECTD1, RNH1, LIMK2,
NONO, CEP152, MINK1, PIM1, STK32C, NKTR, RHOA, ITGB1, STK38L, RACK1, HNRNPA3, RIPK1, SRPK1, BAG3, CDK2, MACF1, TGFBR2, NEK8, NRK, ARAF, STK24, PXK, SLC25A41, CASK, JAK1,
MAP2K7, PKN3, MAP3K7, TGFBR1, AKT1, LIMK1, GNA13, RPS6KA4, ASAP1, DYRK1B, RB1, GNB4, OBSL1, TEC, ABL2, EML4, STK10, CDK5R1, PPP1CA, RIPK2, TAOK2, BTK, PPARG, DYRK1A, ACVR2A,
SFPQ, SMAD3, CRK, MAST2, CHEK2, STK25, MDM2, CILK1, MAP3K4, HNRNPA1, PAK1, MAST4, TRIM28, PRKG2, NOP2, PRKD3, CSNK2A3, NFKB1, MAPK13, H2BC21, CTR9, UACA, MAPKAPK3, ERBB2, ELAVL1,
STK17B, MATK, WEE1, HDAC1, INVS, NOTCH1, PABPC1, LAMC1, ROCK1, CSNK1D, STAT5B, MAP2K6, BMPR2, CDK9, MAPK11, CSNK1E, CDKL5, CDK14, YWHAG, RPS6KA5, MAP3K1, PRKAR2A, PRKCB, ILK, CDK8,
DAPK2, TNNI3K, MAP3K15, STK17A, CDKL3, GSK3B, HDAC2, PRKD1, MAPRE1, MYH9, PDPK1, STK38, SRC, PRKAR1B, HNRNPA2B1, AAK1, PRKCH, PHKG2, ARHGEF18, IRAK2, TLK1, TBPL2, CSK, STK26, JAK3,
LATS1, PKN1, PRKCA, STAT1, WNK1, AURKA, PRKCQ, CSNK2A1, PKN2, MKNK1, NEK9, SNRK, MAP4K1, PAK4, CDK1, NME7, RAF1, STK11, RBL1, GABPB1, CAMKK1, KIF5A, XPO1, MAP4K3, PAK2,
EPHA4, MAP3K5, YWHAB, HSP90AB1, TRIO, PLK3, PRKACA, RAP2A, ALK, IRAK3, SIK2, CACNA2D1, KIDINS220, FGR, LRRK2, SLK, CSNK1G2, SHC1, ITK, FGFR1OP2, CTNNB1, PRKACB, CNTRL, IKBKE, TAOK1,
APP, RASA1, PRKAA2, MYLK, FN1, MAPKAPK5, ZRANB1, CDK6, SPEG, CSNK2A2, GRK4, EZR, TNIK, SLC9A1, VARS1, MAPK1, BTRC, AURKB, MAP3K20, MAP4K5, GBP3, GNAQ, MELK, CSNK1G3, KSR2,
AXL
